cardiac muscle fiber development
Danio rerio, FishEnrichr library Phenotype GeneRIF Predicted zscore

Set type: genes predicted for the term from their co-expression with genes already linked to it

Genes (77):
- creb3l2 (cAMP responsive element binding protein 3 like 2)
- gpc4 (glypican 4)
- tgfb3 (transforming growth factor, beta 3)
- cemip2 (cell migration inducing hyaluronidase 2)
- wls (Wnt ligand secretion mediator)
- zeb1b (zinc finger E-box binding homeobox 1b)
- gata5 (GATA binding protein 5)
- yap1 (Yes1 associated transcriptional regulator)
- dusp6 (dual specificity phosphatase 6)
- cxcl12b (C-X-C motif chemokine ligand 12b)
- akt2 (AKT serine/threonine kinase 2)
- smad1 (SMAD family member 1)
- znf503 (zinc finger protein 503)
- myo1cb (myosin Ic, paralog b)
- lfng (LFNG O-fucosylpeptide 3-beta-N-acetylglucosaminyltransferase)
- lrrc39 (leucine rich repeat containing 39)
- fzd2 (frizzled class receptor 2)
- rab11a (RAB11a, member RAS oncogene family)
- col18a1a (collagen type XVIII alpha 1 chain a)
- gpib (glucose-6-phosphate isomerase b)
- col4a5 (collagen type IV alpha 5 chain)
- wnt5b (wingless-type MMTV integration site family, member 5b)
- smo (smoothened, frizzled class receptor)
- itga5 (integrin subunit alpha 5)
- myo18ab (myosin XVIIIA b)
- rock2a (rho-associated, coiled-coil containing protein kinase 2a)
- frem1b (Fras1 related extracellular matrix 1b)
- notch1b (notch receptor 1b)
- unc45b (unc-45 myosin chaperone B)
- net1 (neuroepithelial cell transforming 1)
- tfap2a (transcription factor AP-2 alpha)
- ajuba (ajuba LIM protein)
- itgb1a (integrin subunit beta 1a)
- plod1a (procollagen-lysine, 2-oxoglutarate 5-dioxygenase 1a)
- ephb4b (eph receptor B4b)
- jam3b (junctional adhesion molecule 3b)
- trim63a (tripartite motif containing 63a)
- vdac2 (voltage-dependent anion channel 2)
- cav3 (caveolin 3)
- msrb3 (methionine sulfoxide reductase B3)
- boc (BOC cell adhesion associated, oncogene regulated)
- dld (deltaD)
- macf1a (microtubule actin crosslinking factor 1a)
- smyhc1 (slow myosin heavy chain 1)
- dtnba (dystrobrevin, beta a)
- fbn3 (fibrillin 3)
- col4a6 (collagen, type IV, alpha 6)
- krt8 (keratin 8)
- mef2ca (myocyte enhancer factor 2ca)
- lamb1a (laminin subunit beta 1a)
- naca (nascent polypeptide associated complex subunit alpha)
- ppp2r3a (protein phosphatase 2, regulatory subunit B'', alpha)
- tnnt2a (troponin T type 2a (cardiac))
- cdon (cell adhesion associated, oncogene regulated)
- ptch2 (patched 2)
- mylk3 (myosin light chain kinase 3)
- cdh2 (cadherin 2, type 1, N-cadherin (neuronal))
- igf2bp1 (insulin like growth factor 2 mRNA binding protein 1)
- mcamb (melanoma cell adhesion molecule b)
- cmlc1 (cardiac myosin light chain-1)
- smyd1b (SET and MYND domain containing 1b)
- ism1 (isthmin 1)
- meis1b (Meis homeobox 1 b)
- gli2a (GLI family zinc finger 2a)
- styxl2 (serine/threonine/tyrosine interacting like 2)
- myh10 (myosin, heavy chain 10, non-muscle)
- lama5 (laminin subunit alpha 5)
- cav1 (caveolin 1)
- mdka (midkine a)
- amotl2a (angiomotin like 2a)
- notch3 (notch receptor 3)
- ybx1 (Y box binding protein 1)
- nppa (natriuretic peptide A)
- pard6gb (par-6 family cell polarity regulator gamma b)
- gas6 (growth arrest specific 6)
- vclb (vinculin b)
- flncb (filamin C, gamma b (actin binding protein 280))
